# PHshR

Organism: Caenorhabditis elegans
Source: WormBase anatomy annotations

Phasmid sheath

Genes expressed here (16):
- ced-7 (ABC transporter ced-7;ABC transporter domain-containing protein): WBPaper00003091
- cog-1 (Homeobox domain-containing protein): WBPaper00005610
- daf-14 (Smad-related protein daf-14): WBPaper00003883
- daf-6 (SSD domain-containing protein): WBPaper00025237
- igcm-1 (B-cell receptor CD22-like): WBPaper00033047
- inx-13 (Innexin): WBPaper00034741
- inx-9 (Innexin): WBPaper00034741
- nas-11 (Zinc metalloproteinase nas-11): WBPaper00035910
- nas-31 (Zinc metalloproteinase nas-31): WBPaper00035910
- sma-1 (Spectrin beta chain): WBPaper00066745
- toh-1 (Zinc metalloproteinase nas-26): WBPaper00035910
- trak-1 (HAP1 N-terminal domain-containing protein): WBPaper00031987
- unc-71 (Disintegrin and metalloproteinase domain-containing protein unc-71): WBPaper00002626
- unc-73 (CRAL-TRIO domain-containing protein;DH domain-containing protein;Rho guanine nucleotide exchange factor 26;Triple functional domain protein): WBPaper00003027
- unc-9 (Innexin;Innexin unc-9): WBPaper00034741
- ztf-16 (Zinc finger protein ztf-16): WBPaper00040681

Identifier: WBbt:0004114
Parent terms: is a phasmid sheath cell; part of phasmid right sensillum; part of lumbar ganglion right
